Organism: Schizosaccharomyces pombe
Source: Gene Ontology annotations
Aspect: molecular function
Evidence codes: IBA biological aspect of ancestor

Genes annotated directly (1):
- SPOM_SPBPB10D8.02C: enables, IBA

GO term: arylsulfatase activity
Catalysis of the reaction: a phenol sulfate + H2O = a phenol + sulfate.
Identifier: GO:0004065
Synonyms: arylsulphatase activity
Parent terms: is a sulfuric ester hydrolase activity
